Gene list: Small Epiphyses
Species: Homo sapiens
Database: Harmonizome dataset DisGeNET Gene-Phenotype Associations
Description: Reduction in the size or volume of epiphyses. (Human Phenotype Ontology, HP_0010585)
Link: https://www.disgenet.org/browser/0/1/0/C1846803
Set type: phenotype
Association: gene-phenotype associations curated from genetic association studies
Measurement: genetic association by data aggregation from genome-wide association and other genetic association studies

Genes (14):
- CANT1 (calcium activated nucleotidase 1)
- CHST3 (carbohydrate sulfotransferase 3)
- COL9A1 (collagen type IX alpha 1 chain)
- COL9A2 (collagen type IX alpha 2 chain)
- COL9A3 (collagen type IX alpha 3 chain)
- COMP (cartilage oligomeric matrix protein)
- EIF2AK3 (eukaryotic translation initiation factor 2 alpha kinase 3)
- KIF22 (kinesin family member 22)
- MATN3 (matrilin 3)
- MMP13 (matrix metallopeptidase 13)
- NANS (N-acetylneuraminate synthase)
- RSPRY1 (ring finger and SPRY domain containing 1)
- SLC10A7 (solute carrier family 10 member 7)
- TRIP11 (thyroid hormone receptor interactor 11)
